# Scott syndrome

Organism: Xenopus laevis
Source: Alliance of Genome Resources disease annotations
Evidence codes: IEA electronic annotation

A blood coagulation disease characterized by autosomal recessive inheritance of hemorrhagic episodes due to impaired platelet coagulant activity that has material basis in homozygous mutation in the TMEM16F gene on chromosome 12q12.

Associated genes (1):
- ano6.L (anoctamin 6 L homeolog): implicated via orthology, IEA based on ANO6 (Hsa)

Identifier: DOID:0111052
Synonyms: ANO6-RELATED CONDITION; BDPLT7; bleeding abnormality due to deficiency of platelet biding of factor X; familial prothrombin consumption inhibitor; familial prothrombin conversion defect; platelet-type bleeding disorder 7
Parent terms: is a syndrome; is a Inherited Blood Coagulation Disease
